SNORD14A (Homo sapiens): relations recorded in curated interaction databases

SNORD14A interacts with RNA18S5 (IntAct) [PMID 27184079].